# Blood

Organism: Rattus norvegicus
Source: miEAA, miRWalk Organs mature

microRNAs (75):
rno-let-7a-5p, rno-let-7b-3p, rno-let-7b-5p, rno-let-7c-5p, rno-let-7d-3p, rno-let-7d-5p, rno-let-7e-3p, rno-let-7e-5p, rno-let-7f-5p, rno-let-7i-3p, rno-let-7i-5p, rno-miR-100-5p, rno-miR-101a-3p, rno-miR-101b-3p, rno-miR-124-3p, rno-miR-125a-5p, rno-miR-129-5p, rno-miR-130a-3p, rno-miR-132-3p, rno-miR-134-5p, rno-miR-138-5p, rno-miR-139-5p, rno-miR-150-5p, rno-miR-181b-5p, rno-miR-185-5p,
rno-miR-204-5p, rno-miR-21-5p, rno-miR-214-3p, rno-miR-215, rno-miR-218a-5p, rno-miR-223-3p, rno-miR-23a-3p, rno-miR-23b-3p, rno-miR-24-3p, rno-miR-25-3p, rno-miR-26b-5p, rno-miR-27a-3p, rno-miR-290, rno-miR-292-5p, rno-miR-293-5p, rno-miR-298-5p, rno-miR-29a-3p, rno-miR-29b-3p, rno-miR-29c-3p, rno-miR-301a-3p, rno-miR-30a-3p, rno-miR-30a-5p, rno-miR-30b-5p, rno-miR-30c-5p, rno-miR-30e-5p,
rno-miR-320-3p, rno-miR-322-5p, rno-miR-324-5p, rno-miR-327, rno-miR-328a-3p, rno-miR-331-3p, rno-miR-338-3p, rno-miR-342-3p, rno-miR-342-5p, rno-miR-34a-5p, rno-miR-374-5p, rno-miR-382-5p, rno-miR-383-5p, rno-miR-409a-3p, rno-miR-485-5p, rno-miR-494-3p, rno-miR-497-5p, rno-miR-543-5p, rno-miR-664-3p, rno-miR-7a-5p, rno-miR-92a-3p, rno-miR-98-5p, rno-miR-99a-5p, rno-miR-99b-5p, rno-miR-9a-5p
